Factor: BDP1 (BDP1 general transcription factor IIIB subunit)
Species: Homo sapiens
Database: ChIP-Atlas target genes
Method: ChIP-seq peaks within 1 kb of the transcription start site, averaged over public experiments; at most 1,000 genes are listed

Genes ranked by mean peak score (298):
NDUFS7 METTL26 LTA4H ZNF839 CFAP418 RAB11A HSPA6 POLG SMARCC2 BCAR3 H4C8 KNL1 PRMT5 FBXO31 LUC7L2 FMC1-LUC7L2 FMC1 POLR3E ILF2 PLEKHG2 DCT SACM1L MED16 B4GAT1 PPP6R3
TIA1 MTRNR2L2 LASP1 NCOA7 PPEF1 TMEM259 DPP9 RPS29 GSTA4 WBP4 ELF1 MTRNR2L8 SHF CCDC107 ANG HMGN4 RNASE4 RGPD2 RGPD1 ALOXE3 OR1F1 PARP2 MTRNR2L9 PAXBP1 SLC27A4
MYNN MTRNR2L10 CGB2 PAMR1 MTRNR2L6 CGB1 YJU2 COX19 ELMOD1 FAF2 PSMD3 CCDC59 KDM8 GABARAPL1 SNRPB2 COPS7B PALB2 DCTN5 RAC1 H2BC10 EXOC2 SMU1 SURF6 FAN1 AMBRA1
MLST8 LACTB MRPS23 TMSB4Y COX16 MTRNR2L1 RPL22 POMT1 CRBN KMT2A RBSN MRPS15 DDA1 NIPA2 NAGPA POLR2J3 RSRC1 MDM2 SNX16 RBM48 PEX1 VMA12 POLDIP2 CYP4F11 TOMM22
NEMF TAF3 DPH1 TAOK3 RIF1 IDH3B PUS10 PEX13 BMF ZNHIT3 TBC1D14 CDKL4 TRMT1 SH3KBP1 TRAPPC14 TMEM167B NGF MRPL39 FAM178B PTCD1 CPSF4 GINS3 B4GALT7 CPSF1 LGR6
PEX16 NUP107 U2SURP INO80 ZNF70 VAMP4 RTTN VPS13D PSMA1 HAGH FAHD1 SUPV3L1 TRNAU1AP SUMF1 PIK3R4 DNAJC11 PRICKLE1 CSTF1 AURKA ZNF438 GET3 STX16 RNF121 LOC100133315 TMEM208
FBXL9P TSN GNE KRR1 ARNT SFSWAP LYPD4 RPN2 MROH8 VPS50 TACO1 HEPACAM2 SNRPC OR11H2 GPM6A WDR12 NMNAT1 LZIC CARF TMEM41A ZNF383 DNAJB12 CDK5RAP1 SUPT7L SLC4A1AP
ALKBH3 UBE3B ST3GAL6 CDC27 CTH YARS1 SLC25A44 S100PBP MRPL44 POLR3F DZANK1 SMG8 IKZF4 MIS18A INTS5 AURKAIP1 ZSCAN22 CPPED1 BRD3OS MTBP MRPL13 OAZ3 MRPL9 SLITRK3 PUM3
PEX3 COPS4 ADAT2 WASHC2A MED23 WIZ VPS72 TMEM242 EIF2B3 RWDD1 PEX14 MLKL IPO11 WDR11 SPEF2 RBBP5 GTF3C5 SHLD2 GLUD1 RUFY3 MRPS11 MRPL46 PGRMC2 DUS2 DDX28
SLC35B1 TSR3 MRPL48 GNPTG EIF2D USP30 TSFM SPNS1 PSMC3 DYNC2I1 POC1B-GALNT4 FAM133B ATG14 ZC3H18 NDUFS3 LAMP1 KBTBD4 GTF2H4 COMMD9 STX18 SCP2 CDKAL1 HEXD RPTOR NGDN
FAM162A MIX23 SMN2 SMN1 PGRMC1 CWF19L2 SEC13 TRIP4 MRPL10 LRRC46 ZNF830 MED6 CCT6B ANAPC5 RBM19 NOL8 LSM5 LRP12 CENPS-CORT CENPS CENPP VIRMA FEM1A PSMB7 ZC3HC1
NOL10 MITD1 RFXANK BORCS8 CACTIN PLEKHM3 DCTN6 MRPL1 ZNF165 KLHDC10 DDX46 TRIAP1 PIGL NDUFAB1 ARID3A PIKFYVE TEX2 ATP13A1 ZMAT2 TFPT PRPF31 HDAC4 SSBP1
